GO term: sensory perception of bitter taste
Species: Canis lupus familiaris
Database: Gene Ontology annotations
Description: The series of events required to receive a bitter taste stimulus, convert it to a molecular signal, and recognize and characterize the signal. This is a neurological process.
Identifier: GO:0050913
Synonyms: bitter taste perception
Parent terms: is a sensory perception of taste
Child terms with annotated genes: detection of chemical stimulus involved in sensory perception of bitter taste (26)
Aspect: biological process
Evidence codes: IEA electronic annotation

Genes annotated directly (2):
- CALHM1 (calcium homeostasis modulator 1): involved in, IEA
- RGS21 (regulator of G protein signaling 21): involved in, IEA

Further genes annotated to more specific terms (26):
CAFA-T2R2, A0A8I3P0H2, CAFA-T2R67, LPO, PIGR, CAFA-T2R43, TAS2R42, TAS2R5, RTP3, CA6, LOC119874625, CAFA-T2R12, TAS2R40, RTP4, LOC100682759, GNAT2, TAS2R38, TAS2R3, TAS2R10, TAS2R1, TAS2R39, TAS2R7, RTP1, TAS2R4, RTP5,
TAS2R41
